GO term: transcription factor TFIIE complex
Species: Xenopus tropicalis
Database: Gene Ontology annotations
Description: A transcription factor which in humans consists of a complex of two alpha and two beta chains. Recruits TFIIH to the initiation complex and helps activate both RNA polymerase II and TFIIH.
Identifier: GO:0005673
Parent terms: is a RNA polymerase II transcription regulator complex; part of RNA polymerase II, holoenzyme
Aspect: cellular component
Evidence codes: IBA biological aspect of ancestor; IEA electronic annotation

Genes annotated directly (3):
- gtf2e1.2 (general transcription factor IIE, polypeptide 1, alpha 56kDa, gene 2): part of, IBA
- gtf2e1 (general transcription factor IIE subunit 1): part of, IBA
- gtf2e2 (general transcription factor IIE subunit 2): part of, IEA; IBA
